GO term: response to light stimulus
Species: Pseudomonas aeruginosa PAO1
Database: Gene Ontology annotations
Description: Any process that results in a change in state or activity of a cell or an organism (in terms of movement, secretion, enzyme production, gene expression, etc.) as a result of a light stimulus, electromagnetic radiation of wavelengths classified as infrared, visible or ultraviolet light.
Identifier: GO:0009416
Parent terms: is a response to radiation
Child terms with annotated genes: response to UV (2); detection of light stimulus (1); cellular response to light stimulus (1)
Aspect: biological process
Evidence codes: IBA biological aspect of ancestor

Genes annotated directly (1):
- phr (deoxyribodipyrimidine photolyase): involved in, IBA

Further genes annotated to more specific terms (2):
recG, bphP
